Gene list: PMC12541563-IJC-157-2619-s001.pdf-29-PROX1_PROX1
Species: Homo sapiens
Database: Harmonizome dataset Rummagene Transcription Factor Associations 2026
Study: PMC12541563
Set type: transcription factor
Association: gene-transcription factor associations from automated text-mining of biomedical literature
Measurement: association by text-mining

Genes (18):
ITGA6 RGMB STARD13 SEMA3C MME PROM1 SATB2 IMMP2L APBB2 UTRN PATJ ZBTB20 CCSER2 CAB39L LRMDA VAV3 TSPAN5 CHRM3
